GOBP_REGULATION_OF_MESENCHYMAL_STEM_CELL_PROLIFERATION
Mus musculus, MSigDB 2026.2.Mm, GO biological process

regulation of mesenchymal stem cell proliferation

Exact source: GO:1902460

Members (8):
- Prnp (prion protein)
- Tgfb1 (transforming growth factor, beta 1)
- Tgfbr1 (transforming growth factor, beta receptor I)
- Ltbp3 (latent transforming growth factor beta binding protein 3)
- Vegfc (vascular endothelial growth factor C)
- Bmp4 (bone morphogenetic protein 4)
- Ccne1 (cyclin E1)
- Fermt2 (fermitin family member 2)
